microRNA set: mesenchymal-epithelial cell signaling
Species: Mus musculus
Database: miEAA, miRPathDB GO Biological process mature

microRNAs (2):
- mmu-miR-142a-5p
- mmu-miR-186-5p
